Organism: Homo sapiens
Source: Enrichr library lncHUB lncRNA Co-Expression
Set type: genes whose expression correlates most with the named gene across public RNA-seq samples
Resource: https://amp.pharm.mssm.edu/lnchub/

Genes (100):
- CTAG2 (cancer/testis antigen 2)
- MAGEA4 (MAGE family member A4)
- MFN1 (mitofusin 1)
- FXR1 (FMR1 autosomal homolog 1)
- RUMY2 (RUMY family member 2)
- GPR87 (G protein-coupled receptor 87)
- SAGE1 (sarcoma antigen 1)
- SENP5 (SUMO specific peptidase 5)
- ADAM17 (ADAM metallopeptidase domain 17)
- CT45A8 (cancer/testis antigen family 45 member A8)
- DCUN1D1 (defective in cullin neddylation 1 domain containing 1)
- RUMY1 (regulator of UNG2 and MKLN1 interacting yippee protein 1)
- RUVBL1 (RuvB like AAA ATPase 1)
- WDR53 (WD repeat domain 53)
- CT45A7 (cancer/testis antigen family 45 member A7)
- ACTL6A (actin like 6A)
- DDIAS (DNA damage induced apoptosis suppressor)
- USP39 (ubiquitin specific peptidase 39)
- CCT5 (chaperonin containing TCP1 subunit 5)
- BRIX1 (biogenesis of ribosomes BRX1)
- TRMT6 (tRNA methyltransferase 6 non-catalytic subunit)
- MAGEA11 (MAGE family member A11)
- RFC4 (replication factor C subunit 4)
- TRIP13 (thyroid hormone receptor interactor 13)
- BIRC5 (baculoviral IAP repeat containing 5)
- MRPL3 (mitochondrial ribosomal protein L3)
- C12orf56 (chromosome 12 open reading frame 56)
- TMEM41A (transmembrane protein 41A)
- RNF7 (ring finger protein 7)
- CSAG3 (CSAG family member 3)
- TIMMDC1 (translocase of inner mitochondrial membrane domain containing 1)
- RUMY3 (RUMY family member 3)
- NECTIN1 (nectin cell adhesion molecule 1)
- PHF5A (PHD finger protein 5A)
- RIOK1 (RIO kinase 1)
- KIF23 (kinesin family member 23)
- BCL11A (BCL11 transcription factor A)
- MRPL47 (mitochondrial ribosomal protein L47)
- PARL (presenilin associated rhomboid like)
- GTSF1 (gametocyte specific factor 1)
- MIX23 (mitochondrial matrix import factor 23)
- PSMD2 (proteasome 26S subunit ubiquitin receptor, non-ATPase 2)
- MAGEA3 (MAGE family member A3)
- U2SURP (U2 snRNP associated SURP domain containing)
- RPL39L (ribosomal protein L39 like)
- RYK (receptor like tyrosine kinase)
- MAGEA12 (MAGE family member A12)
- PEDS1 (plasmanylethanolamine desaturase 1)
- CSAG2 (CSAG family member 2)
- POLR2H (RNA polymerase II, I and III subunit H)
- PRSS21 (serine protease 21)
- PFDN4 (prefoldin subunit 4)
- CMSS1 (cms1 ribosomal small subunit homolog)
- CT45A3 (cancer/testis antigen family 45 member A3)
- PNPT1 (polyribonucleotide nucleotidyltransferase 1)
- CIP2A (cellular inhibitor of PP2A)
- ALG3 (ALG3 alpha-1,3- mannosyltransferase)
- PDCD10 (programmed cell death 10)
- TROAP (trophinin associated protein)
- UMPS (uridine monophosphate synthetase)
- CT45A2 (cancer/testis antigen family 45 member A2)
- CT45A9 (cancer/testis antigen family 45 member A9)
- CSAG1 (chondrosarcoma associated gene 1)
- RUMY4 (RUMY family member 4)
- CDCA4 (cell division cycle associated 4)
- CTAG1B (cancer/testis antigen 1B)
- PNO1 (partner of NOB1 homolog)
- IGF2BP2 (insulin like growth factor 2 mRNA binding protein 2)
- OR56B4 (olfactory receptor family 56 subfamily B member 4)
- MAGEA1 (MAGE family member A1)
- ZFP64 (ZFP64 zinc finger protein)
- CT45A1 (cancer/testis antigen family 45 member A1)
- MAGEA9B (MAGE family member A9B)
- RANBP1 (RAN binding protein 1)
- CDC45 (cell division cycle 45)
- CT45A6 (cancer/testis antigen family 45 member A6)
- SNRPA1 (small nuclear ribonucleoprotein polypeptide A')
- LSG1 (large 60S subunit nuclear export GTPase 1)
- DUSP11 (dual specificity phosphatase 11)
- XCL1 (X-C motif chemokine ligand 1)
- NOL10 (nucleolar protein 10)
- UBE2C (ubiquitin conjugating enzyme E2 C)
- MAGEA10 (MAGE family member A10)
- NCAPH (non-SMC condensin I complex subunit H)
- NUF2 (NUF2 component of NDC80 kinetochore complex)
- CT45A10 (cancer/testis antigen family 45 member A10)
- MAGEA6 (MAGE family member A6)
- CT45A5 (cancer/testis antigen family 45 member A5)
- TTK (TTK protein kinase)
- GJB7 (gap junction protein beta 7)
- NXT2 (nuclear transport factor 2 like export factor 2)
- MAGEA2B (MAGE family member A2B)
- XXYLT1 (xyloside xylosyltransferase 1)
- MAGEA9 (MAGE family member A9)
- CTAG1A (cancer/testis antigen 1A)
- MAGEA2 (MAGE family member A2)
- CCT4 (chaperonin containing TCP1 subunit 4)
- SKP2 (S-phase kinase associated protein 2)
- CKS1B (CDC28 protein kinase regulatory subunit 1B)
- KCMF1 (potassium channel modulatory factor 1)

Gene set: MAGEA4-AS1
